# UMODL1-AS1

Organism: Homo sapiens
Source: Enrichr library lncHUB lncRNA Co-Expression
Set type: genes whose expression correlates most with the named gene across public RNA-seq samples
Resource: https://amp.pharm.mssm.edu/lnchub/

Genes (100):
C1orf87, CFAP57, TEKT1, DRC1, CIMIP6, CFAP97D2, CIMAP3, LRRC71, ANKRD66, TEKT2, ARMC3, CDHR4, DNAH12, ODAD1, DNAAF6, SAXO4, DYDC2, TPPP3, SNTN, TUBA4B, CFAP263, LOC102723475, MAP3K19, GAS2L2, FAM216B,
CFAP52, RSPH4A, CATSPERD, VWA3B, CFAP53, DNAAF3, DNAH9, TMEM231, DNAI1, CFAP276, LRRC23, SPMIP6, STOML3, CFAP65, CCDC17, LRRC74B, CFAP299, CCDC78, DNAH3, DNAI2, NME9, WDR38, RSPH1, SAXO2, MORN5,
ADGB, CIBAR2, DRC7, CFAP161, HOATZ, DRC3, ODAD4, SPEF1, AKAP14, LRRC43, C6orf118, CFAP100, LRRC46, C11orf16, ENKUR, TEKT4, CROCC2, CFAP107, CFAP77, TOGARAM2, DYDC1, ZBBX, CFAP184, APOBEC4, DRC2,
FAM81B, LRRC18, CFAP45, CFAP90, PIERCE1, TMEM212, PPIL6, DNAAF1, CIMIP1, CLXN, DCDC2B, C11orf97, CFAP99, ZMYND10, ROPN1L, FOXJ1, CFAP206, CFAP43, CNGA4, RIBC1, CDHR3, LDLRAD1, DNAAF8, CFAP144, CAPSL
